Relations of Homo sapiens SAP18 in curated interaction databases, through Pathway Commons

SAP18 interacts with AARS1 (IntAct/BioGRID) [PMID 30021884]; ABCF3 (BioGRID) [PMID 33961781]; ACIN1 (IntAct/DIP/BioGRID) [PMID 12665594, 16537548, 22388736, 22939629, 26344197, 33961781 and 1 more]; ACTB (BioGRID) [PMID 35831314]; ACTL6A (BioGRID) [PMID 35831314]; ADNP (BioGRID) [PMID 22939629]; ALYREF (BioGRID) [PMID 35831314]; ANO7 (BioGRID) [PMID 32176628]; API5 (BioGRID) [PMID 27684187]; AR (BioGRID) [PMID 33640491]; ARGLU1 (BioGRID) [PMID 33961781]; ARID1A (BioGRID) [PMID 35831314]; ARID4B (BioGRID) [PMID 35831314]; ARMC6 (IntAct) [PMID 17353931]; ARMT1 (IntAct/BioGRID) [PMID 17353931]; ATP5MG (IntAct/BioGRID) [PMID 17353931]; ATXN10 (IntAct) [PMID 17353931]; BMI1 (IntAct/BioGRID) [PMID 24457600, 34316702]; BRD2 (BioGRID) [PMID 30554943]; BRD3 (BioGRID) [PMID 30554943]; BRD4 (BioGRID) [PMID 30554943, 31239290, 32416067]; BTRC (BioGRID) [PMID 36199071]; C1orf35 (BioGRID) [PMID 33961781]; CALD1 (BioGRID) [PMID 35271311]; CAMKV (IntAct/BioGRID) [PMID 32707033].
SAP18 interacts with CASC3 (BioGRID) [PMID 33961781, 35831314]; CCDC22 (IntAct/BioGRID) [PMID 26496610]; CCDC9 (BioGRID) [PMID 33961781]; CCP110 (IntAct) [PMID 35709258]; CDC40 (BioGRID) [PMID 33961781]; CDC5L (BioGRID) [PMID 22939629]; CDK2 (BioGRID) [PMID 21319273]; CELSR2 (BioGRID) [PMID 33961781]; CEP170 (IntAct) [PMID 35709258]; CEP192 (IntAct) [PMID 35709258]; CHD3 (BioGRID) [PMID 28977666, 35831314]; CHD4 (BioGRID) [PMID 28977666, 32744500, 35831314]; CHMP4B (BioGRID) [PMID 31586073]; CHMP4C (BioGRID) [PMID 31586073]; CIT (BioGRID) [PMID 31586073]; CLK2 (BioGRID) [PMID 33961781]; CLK3 (BioGRID) [PMID 33961781]; CLPP (IntAct) [PMID 17353931]; COASY (BioGRID) [PMID 33961781]; COX15 (IntAct/BioGRID) [PMID 29128334]; CPSF6 (BioGRID) [PMID 35271311]; CSNK2A2 (IntAct/BioGRID) [PMID 23455922]; CTCF (IntAct/BioGRID) [PMID 34591612]; CUL4B (BioGRID) [PMID 34026424]; DDOST (IntAct/BioGRID) [PMID 17353931].
SAP18 interacts with DDX19B (IntAct) [PMID 17353931]; DDX21 (BioGRID) [PMID 22939629]; DDX23 (BioGRID) [PMID 34079125]; DDX39B (BioGRID) [PMID 35271311]; DDX3X (BioGRID) [PMID 17353931]; DDX41 (IntAct) [PMID 25920683]; DEF6 (IntAct/BioGRID) [PMID 32296183]; DES (IntAct) [PMID 17353931]; DHFR (BioGRID) [PMID 33961781]; DHX8 (BioGRID) [PMID 34079125]; DLST (IntAct/BioGRID) [PMID 29128334]; DNAAF5 (IntAct) [PMID 17353931]; DNAJA1 (IntAct) [PMID 17353931]; DNAJC17 (BioGRID) [PMID 33957083]; DNM1L (IntAct/BioGRID) [PMID 29128334]; DOT1L (BioGRID) [PMID 35850772]; DPP4 (BioGRID) [PMID 34709727]; E2F4 (BioGRID) [PMID 35253629]; EBNA1BP2 (BioGRID) [PMID 22939629]; EFTUD2 (BioGRID) [PMID 35831314]; EIF3E (IntAct/BioGRID) [PMID 17353931]; EIF4A3 (IntAct/BioGRID) [PMID 23084401, 29395067, 35831314]; EMD (BioGRID) [PMID 17620012]; EPB41L1 (BioGRID) [PMID 33961781]; EPB41L3 (IntAct/BioGRID) [PMID 24366813, 33961781].
SAP18 interacts with ERBB3 (IntAct/BioGRID) [PMID 31980649]; ESR2 (BioGRID) [PMID 29509190]; EZH2 (BioGRID) [PMID 27634302]; FANCD2 (BioGRID) [PMID 31180492]; FBXO7 (BioGRID) [PMID 33961781]; FOXK2 (BioGRID) [PMID 33961781]; GABARAPL2 (IntAct) [PMID 20562859]; GATA4 (BioGRID) [PMID 35182466]; GLI1 (BioGRID/HPRD) [PMID 11960000]; GLS (IntAct) [PMID 17353931]; GNPTAB (IntAct/BioGRID) [PMID 30021884]; GPATCH8 (BioGRID) [PMID 33961781]; GRK5 (BioGRID) [PMID 22952844]; GSPT1 (IntAct) [PMID 17353931]; GTF3C1 (BioGRID) [PMID 22939629]; H4C1 (BioGRID) [PMID 30804502]; H4C11 (BioGRID) [PMID 30804502]; H4C12 (BioGRID) [PMID 30804502]; H4C13 (BioGRID) [PMID 30804502]; H4C14 (BioGRID) [PMID 30804502]; H4C15 (BioGRID) [PMID 30804502]; H4C16 (BioGRID) [PMID 30804502]; H4C2 (BioGRID) [PMID 30804502]; H4C3 (BioGRID) [PMID 30804502]; H4C4 (BioGRID) [PMID 30804502].
SAP18 interacts with H4C5 (BioGRID) [PMID 30804502]; H4C6 (BioGRID) [PMID 30804502]; H4C8 (BioGRID) [PMID 30804502]; H4C9 (BioGRID) [PMID 30804502]; HDAC1 (IntAct/BioGRID/HPRD) [PMID 9150135, 35831314]; HDAC2 (BioGRID/HPRD) [PMID 9150135, 35831314]; HNF4A (BIND) [PMID 14988562]; HNRNPC (BioGRID) [PMID 22939629]; HNRNPD (IntAct/BioGRID) [PMID 26496610]; HNRNPU (BioGRID) [PMID 22939629]; HPS5 (IntAct/BioGRID) [PMID 30021884]; HSCB (IntAct) [PMID 24606901]; HSPB1 (IntAct) [PMID 17353931]; IFI16 (BioGRID) [PMID 25693804]; IK (BioGRID) [PMID 22939629]; IKZF1 (BioGRID/HPRD) [PMID 10357820, 35583604]; IKZF3 (BioGRID) [PMID 35583604]; INCA1 (IntAct/BioGRID) [PMID 25416956]; ING1 (BioGRID) [PMID 35831314]; IQGAP1 (BioGRID) [PMID 27684187]; ISY1 (BioGRID) [PMID 33961781]; KDM1A (BioGRID) [PMID 35831314]; KIF20B (IntAct/BioGRID) [PMID 30021884]; KIF23 (BioGRID) [PMID 31586073]; KIFBP (IntAct/BioGRID) [PMID 17353931].
SAP18 interacts with L1TD1 (IntAct) [PMID 25702638]; LATS1 (BioGRID) [PMID 35941108]; LMNA (BioGRID) [PMID 25948554]; LMNB1 (BioGRID) [PMID 35271311]; LTK (IntAct/BioGRID) [PMID 35384245]; LUZP4 (BioGRID) [PMID 25662211]; MACF1 (IntAct) [PMID 17353931]; MAGOH (IntAct/BioGRID) [PMID 23084401]; MAGOHB (BioGRID) [PMID 35831314]; MAPRE1 (BioGRID) [PMID 35271311]; MAT2A (IntAct) [PMID 17353931]; MATR3 (BioGRID) [PMID 22939629]; MAX (BIND) [PMID 12808131]; MBD3 (BioGRID) [PMID 35831314]; MCF2 (BioGRID) [PMID 32203420]; MEN1 (BioGRID) [PMID 35850772]; MMGT1 (BioGRID) [PMID 35271311]; MRPL50 (BioGRID) [PMID 24981860]; MRS2 (BioGRID) [PMID 33961781]; MTA2 (BioGRID) [PMID 35831314]; MYC (BIND/BioGRID) [PMID 12808131, 30415952, 35013218]; MYCN (BioGRID) [PMID 31856871, 35013218]; MYO1C (BioGRID) [PMID 22939629]; NCBP3 (IntAct) [PMID 26382858, 32960270]; NCLN (IntAct) [PMID 17353931].
SAP18 interacts with NCSTN (BioGRID) [PMID 22939629]; NF2 (IntAct) [PMID 28514442]; NFIA (BioGRID) [PMID 22939629]; NFKBIL1 (BioGRID) [PMID 33961781]; NINL (BioGRID) [PMID 28718761]; NKTR (BioGRID) [PMID 33961781]; NOL12 (IntAct/BioGRID/HPRD) [PMID 16169070]; NOLC1 (BioGRID) [PMID 22939629]; NR2C2 (BioGRID) [PMID 30463901]; NSF (IntAct/BioGRID) [PMID 17353931]; NTAQ1 (IntAct/BioGRID) [PMID 32296183]; NUDCD2 (BioGRID) [PMID 32665550]; NUP93 (IntAct) [PMID 17353931]; NUPR1 (BioGRID) [PMID 32780723]; ODF2 (IntAct) [PMID 35709258]; OSBPL10 (IntAct/BioGRID) [PMID 19615732]; PARK7 (IntAct/BioGRID) [PMID 29128334]; PCBP3 (IntAct) [PMID 17353931]; PCGF1 (BioGRID) [PMID 26687479]; PHGDH (BioGRID) [PMID 22939629]; PHKA1 (BioGRID) [PMID 33961781]; PHKA2 (BioGRID) [PMID 33961781]; PHKB (BioGRID) [PMID 33961781]; PHKG2 (BioGRID) [PMID 33961781]; PHRF1 (BioGRID) [PMID 33961781].
SAP18 interacts with PNN (IntAct/DIP/BioGRID) [PMID 22388736, 33961781]; POC5 (IntAct) [PMID 35709258]; POLDIP3 (IntAct) [PMID 23084401]; POLE2 (BioGRID/HPRD) [PMID 11872158]; PPIG (BioGRID) [PMID 33961781]; PPP1CC (BioGRID) [PMID 30344098]; PRC1 (BioGRID) [PMID 31586073]; PRP4K (BioGRID) [PMID 33961781, 35271311]; PRPF38B (BioGRID) [PMID 33961781]; PRPF40A (BioGRID) [PMID 22939629, 33961781]; PRPF6 (BioGRID) [PMID 22939629]; PSAP (BioGRID) [PMID 22939629]; PSIP1 (BioGRID) [PMID 22939629]; PSMA5 (BioGRID) [PMID 34831298]; PTPN11 (IntAct) [PMID 35384245]; RAD18 (BioGRID) [PMID 31076518]; RAF1 (BioGRID) [PMID 36244648]; RAN (BioGRID) [PMID 35831314]; RANBP9 (BioGRID) [PMID 35833506]; RBBP4 (BioGRID/HPRD) [PMID 9150135, 35831314]; RBBP5 (BioGRID) [PMID 35831314]; RBBP6 (BioGRID) [PMID 32460013, 33961781]; RBBP7 (BioGRID/HPRD) [PMID 9150135, 35831314]; RBM14 (BioGRID) [PMID 22939629]; RBM25 (BioGRID) [PMID 33961781].
SAP18 interacts with RBM33 (BioGRID) [PMID 35271311]; RBM39 (IntAct/BioGRID) [PMID 16051665, 22365833, 25416956, 28302793, 32296183, 33961781 and 1 more]; RBM42 (BioGRID) [PMID 35271311]; RBM8A (IntAct/BioGRID) [PMID 23084401, 35271311, 35831314]; RCOR1 (BioGRID) [PMID 35831314]; RECQL4 (BioGRID) [PMID 29229926]; RELA (BioGRID) [PMID 30670829]; RGS10 (IntAct/BioGRID) [PMID 17353931]; RNASEH2B (IntAct/BioGRID) [PMID 26496610]; RNF113A (BioGRID) [PMID 35819319]; RNF2 (BioGRID) [PMID 24457600]; RNPS1 (IntAct/DIP/BioGRID) [PMID 12665594, 16537548, 22388736, 23084401, 26344197, 33961781 and 1 more]; RPN2 (IntAct/BioGRID) [PMID 17353931]; RPS3A (IntAct/BioGRID/HPRD) [PMID 16169070]; RRP1B (IntAct) [PMID 20926688]; RTCB (BioGRID) [PMID 35271311]; S100A9 (BioGRID) [PMID 22939629]; SAFB (BioGRID) [PMID 22939629]; SAP30 (BioGRID/HPRD) [PMID 9150135, 35831314]; SART1 (BioGRID) [PMID 22939629]; SCAF1 (BioGRID) [PMID 33961781]; SEPTIN2 (BioGRID) [PMID 22939629]; SEPTIN6 (IntAct) [PMID 17353931]; SEPTIN7 (BioGRID) [PMID 22939629]; SETD2 (BioGRID) [PMID 33961781].
SAP18 interacts with SF3A1 (BioGRID) [PMID 35271311]; SF3A2 (BioGRID) [PMID 35271311]; SF3B1 (BioGRID) [PMID 35271311]; SFN (BioGRID) [PMID 17361185]; SH3BP1 (IntAct/BioGRID) [PMID 32203420]; SIN3A (BioGRID/HPRD) [PMID 9651585, 11960000, 35831314]; SLK (BioGRID) [PMID 33961781]; SMARCA2 (BioGRID) [PMID 35831314]; SMARCA4 (BioGRID) [PMID 35831314]; SMARCA5 (BioGRID) [PMID 22939629, 35831314]; SMARCB1 (IntAct/BioGRID) [PMID 22939629, 30108113, 35831314]; SMARCC1 (BioGRID) [PMID 35831314]; SMARCC2 (BioGRID) [PMID 22939629, 35831314]; SMU1 (BioGRID) [PMID 22939629]; SNIP1 (BioGRID) [PMID 30404004]; SNRNP70 (BioGRID) [PMID 29802200]; SNRPA (BioGRID) [PMID 35271311]; SNRPB (BioGRID) [PMID 35271311]; SNRPB2 (BioGRID) [PMID 35271311]; SNRPC (BioGRID) [PMID 35271311]; SNRPD2 (BioGRID) [PMID 22939629]; SNRPF (BioGRID) [PMID 35271311]; SNU13 (BioGRID) [PMID 22939629]; SNX27 (BioGRID) [PMID 34315543]; SON (BioGRID) [PMID 33961781].
SAP18 interacts with SOS2 (IntAct/BioGRID) [PMID 32203420]; SPTAN1 (BioGRID) [PMID 35831314]; SREK1 (BioGRID) [PMID 33961781]; SRRM1 (BioGRID) [PMID 16159877]; SRRM2 (BioGRID) [PMID 33961781]; SRRT (BioGRID) [PMID 22939629]; SRSF1 (IntAct/BioGRID) [PMID 22939629, 23084401, 33961781, 35831314]; SRSF10 (BioGRID) [PMID 22939629, 33961781]; SRSF11 (BioGRID) [PMID 22939629, 33961781]; SRSF3 (BioGRID) [PMID 22939629]; SRSF5 (BioGRID) [PMID 22939629]; SRSF6 (BioGRID) [PMID 33961781]; SRSF7 (BioGRID) [PMID 22939629]; SRSF8 (BioGRID) [PMID 33961781]; SSR3 (BioGRID) [PMID 22939629]; SSRP1 (BioGRID) [PMID 22939629, 26344197, 35271311]; SUDS3 (BioGRID) [PMID 35831314]; SUFU (BioGRID/HPRD) [PMID 11960000, 14611647, 17002296]; SUPT16H (BioGRID) [PMID 22939629]; SURF4 (BioGRID) [PMID 22939629]; SUZ12 (BioGRID) [PMID 24457600, 27634302]; SWSAP1 (IntAct) [PMID 31665741]; TADA3 (IntAct/BioGRID/HPRD) [PMID 16169070]; TAF1 (BIND) [PMID 12808131]; TAF15 (BioGRID) [PMID 29884807].
SAP18 interacts with TBL1XR1 (BioGRID) [PMID 35831314]; TERF2IP (BioGRID) [PMID 34079125]; TFPI (BioGRID) [PMID 22939629]; THBS1 (BioGRID) [PMID 33961781]; THRAP3 (BioGRID) [PMID 22939629, 35831314]; TMPRSS2 (BioGRID) [PMID 34709727]; TNIP2 (BioGRID) [PMID 27609421]; TOP1 (BioGRID) [PMID 35271311]; TOP3B (BioGRID) [PMID 34709727]; TOPORS (BioGRID) [PMID 33961781]; TP53 (IntAct) [PMID 34591642]; TPR (BioGRID) [PMID 22939629]; TRA2A (BioGRID) [PMID 22939629, 33961781]; TRA2B (BioGRID) [PMID 33961781]; TRIM28 (BioGRID) [PMID 35831314]; TRIM55 (BioGRID) [PMID 22939629]; TRIM56 (BioGRID) [PMID 30670829]; TRIM67 (BioGRID) [PMID 36215168]; TSC22D2 (BioGRID) [PMID 27337956]; U2AF1 (BioGRID) [PMID 22939629]; U2AF2 (BioGRID) [PMID 22939629, 26641092]; UBE2O (BioGRID) [PMID 36273042]; UBR5 (BioGRID) [PMID 31365120]; UPF1 (BioGRID) [PMID 35831314]; UPF2 (BioGRID) [PMID 35831314].
SAP18 interacts with UPF3B (IntAct/BioGRID) [PMID 23084401, 35831314]; USP11 (BioGRID) [PMID 36490346]; USP37 (BioGRID) [PMID 26299517]; VANGL1 (BioGRID) [PMID 33961781]; VANGL2 (BioGRID) [PMID 33961781]; VCP (BioGRID) [PMID 23383273]; VDAC1 (IntAct/BioGRID) [PMID 29128334]; VIRMA (BioGRID) [PMID 33961781]; VTN (BioGRID) [PMID 22939629]; WDR18 (BioGRID) [PMID 22939629]; WDR33 (BioGRID) [PMID 33961781]; WDR5 (BioGRID) [PMID 33022573, 35831314]; YARS1 (IntAct/BioGRID) [PMID 17353931]; YTHDC1 (BioGRID) [PMID 33961781]; YWHAB (IntAct) [PMID 17353931]; YWHAG (IntAct) [PMID 17353931]; ZBTB2 (BioGRID) [PMID 33301849]; ZC3H13 (BioGRID) [PMID 33961781]; ZC3H14 (BioGRID) [PMID 33961781]; ZC3H18 (IntAct/BioGRID) [PMID 29298432]; ZMYND11 (BioGRID) [PMID 25263594]; ZNF263 (BioGRID) [PMID 32051553]; ZNG1A (BioGRID) [PMID 33961781]; ZRANB1 (BioGRID) [PMID 35944360].
SAP18 is in a complex with ACIN1 (IntAct/CORUM) [PMID 12665594, 14681455, 22388736, 28539829, 29934576]; ACTB (CORUM) [PMID 17620012]; ACTL6A (CORUM) [PMID 11784859]; ARID1A (CORUM) [PMID 11784859]; ARID4B (CORUM) [PMID 11784859, 16449650]; BANF2 (CORUM) [PMID 17620012]; CHD3 (CORUM) [PMID 12453419]; CHD4 (CORUM) [PMID 17620012]; CPSF2 (CORUM) [PMID 12453419]; DPY30 (CORUM) [PMID 17620012]; EFTUD2 (CORUM) [PMID 12453419]; EMD (CORUM) [PMID 17620012]; H3C1 (CORUM) [PMID 17620012]; H3C10 (CORUM) [PMID 17620012]; H3C11 (CORUM) [PMID 17620012]; H3C12 (CORUM) [PMID 17620012]; H3C2 (CORUM) [PMID 17620012]; H3C3 (CORUM) [PMID 17620012]; H3C4 (CORUM) [PMID 17620012]; H3C6 (CORUM) [PMID 17620012]; H3C7 (CORUM) [PMID 17620012]; H3C8 (CORUM) [PMID 17620012]; HDAC1 (CORUM) [PMID 9150135, 9651585, 11784859, 12453419, 16449650, 17620012]; HDAC2 (CORUM) [PMID 9150135, 9651585, 11784859, 12453419, 16449650]; HDAC3 (CORUM) [PMID 17620012].
SAP18 is in a complex with ING1 (CORUM) [PMID 11784859]; KDM1A (CORUM) [PMID 12453419]; KMT2A (CORUM) [PMID 12453419]; LMNB1 (CORUM) [PMID 17620012]; MBD3 (CORUM) [PMID 12453419]; MED4 (CORUM) [PMID 17620012]; MTA2 (CORUM) [PMID 12453419]; NMI (CORUM) [PMID 17620012]; PNN (IntAct) [PMID 14681455, 22388736, 29934576]; RAN (CORUM) [PMID 12453419]; RBBP4 (CORUM) [PMID 9150135, 9651585, 11784859, 12453419, 16449650]; RBBP5 (CORUM) [PMID 12453419]; RBBP7 (CORUM) [PMID 9150135, 9651585, 11784859, 12453419, 16449650]; RBL1 (CORUM) [PMID 17620012]; RBL2 (CORUM) [PMID 17620012]; RCOR1 (CORUM) [PMID 17620012]; RNPS1 (IntAct/CORUM) [PMID 12665594, 14681455, 22388736, 28539829, 29934576]; SAP130 (CORUM) [PMID 16449650]; SAP25 (CORUM) [PMID 16449650]; SAP30 (CORUM) [PMID 9150135, 9651585, 11784859, 12453419, 16449650]; SIN3A (CORUM) [PMID 9150135, 9651585, 11784859, 12453419, 16449650]; SMARCA2 (CORUM) [PMID 12453419]; SMARCA4 (CORUM) [PMID 11784859]; SMARCA5 (CORUM) [PMID 12453419]; SMARCB1 (CORUM) [PMID 11784859, 12453419, 17620012].
SAP18 is in a complex with SMARCC1 (CORUM) [PMID 11784859, 12453419, 17620012]; SMARCC2 (CORUM) [PMID 11784859, 12453419, 17620012]; SMARCD1 (CORUM) [PMID 11784859]; SPTAN1 (CORUM) [PMID 17620012]; SUDS3 (CORUM) [PMID 16449650]; SYMPK (CORUM) [PMID 12453419]; TAF1 (CORUM) [PMID 12453419]; TAF12 (CORUM) [PMID 12453419]; TAF6 (CORUM) [PMID 12453419]; TAF9 (CORUM) [PMID 12453419]; TBL1XR1 (CORUM) [PMID 17620012]; TBL1Y (CORUM) [PMID 17620012]; TBP (CORUM) [PMID 12453419]; TRIM28 (CORUM) [PMID 17620012]; WDR5 (CORUM) [PMID 12453419].